Structure: thalamus ventricular layer
Species: Mus musculus
Database: Alliance of Genome Resources curated wild-type expression
Identifier: EMAPA:17543
Parent terms: is a diencephalon ventricular layer; part of thalamus
Aspect: anatomical structure

Genes expressed here (229):
- 4921524J17Rik: (TS22, RNA in situ) PMID:20436479; (TS24, RNA in situ) PMID:20436479; 1 more
- 6430548M08Rik: (TS20, RNA in situ) PMID:20436479; (TS24, RNA in situ) PMID:20436479; 1 more
- Acvr1: (TS20, RNA in situ) PMID:20436479; (TS22, RNA in situ) PMID:20436479; 1 more
- Adamts2: (TS24, RNA in situ) PMID:20436479; (TS22, RNA in situ) PMID:20436479; 1 more
- Adcyap1: (TS20, RNA in situ) PMID:20436479; (TS24, RNA in situ) PMID:20436479; 1 more
- Adgrv1: (TS24, RNA in situ) PMID:20436479; (TS20, RNA in situ) PMID:20436479; 1 more
- Appl2: (TS23, RNA in situ) PMID:21267068
- Arx: (TS24, RNA in situ) PMID:20436479; (TS20, RNA in situ) PMID:20436479; 1 more
- Ascl1: (TS20, RNA in situ) PMID:8217843
- Atp1b1: (TS23, RNA in situ) PMID:21267068
- Avp: (TS24, RNA in situ) PMID:20436479; (TS20, RNA in situ) PMID:20436479; 1 more
- Axin1: (TS22, RNA in situ) PMID:20436479; (TS24, RNA in situ) PMID:20436479; 1 more
- Barhl2: (TS21, RNA in situ) PMID:27887593; (TS20, RNA in situ) PMID:27887593
- Bcor: (TS22, RNA in situ) PMID:20436479; (TS20, RNA in situ) PMID:20436479; 1 more
- Bhlhb9: (TS24, RNA in situ) PMID:20436479; (TS20, RNA in situ) PMID:20436479; 1 more
- Bmp4: (TS20, RNA in situ) PMID:20436479; (TS24, RNA in situ) PMID:20436479; 1 more
- Bmper: (TS20, RNA in situ) PMID:20436479; (TS22, RNA in situ) PMID:20436479; 1 more
- Capn7: (TS22, RNA in situ) PMID:20436479; (TS20, RNA in situ) PMID:20436479; 1 more
- Ccnd1: (TS22, RNA in situ) PMID:20436479; (TS24, RNA in situ) PMID:20436479; 1 more
- Ccnd2: (TS22, RNA in situ) PMID:20436479; (TS20, RNA in situ) PMID:20436479; 1 more
- Cdh6: (TS20, RNA in situ) PMID:9126293
- Cdh8: (TS20, RNA in situ) PMID:9022055
- Cemip2 (cell migration inducing hyaluronidase 2): (TS20, RNA in situ) PMID:20436479; (TS24, RNA in situ) PMID:20436479; 1 more
- Clybl: (TS23, RNA in situ) PMID:21267068
- Cntfr: (TS20, RNA in situ) PMID:20436479; (TS24, RNA in situ) PMID:20436479; 1 more
- Col22a1: (TS22, RNA in situ) PMID:20436479; (TS24, RNA in situ) PMID:20436479; 1 more
- Cotl1: (TS23, RNA in situ) PMID:21267068
- Crym: (TS20, RNA in situ) PMID:20436479; (TS24, RNA in situ) PMID:20436479; 1 more
- Ctnnb1: (TS24, RNA in situ) PMID:20436479; (TS20, RNA in situ) PMID:20436479; 1 more
- Daam2: (TS23, RNA in situ) PMID:15464228; (TS21, RNA in situ) PMID:15464228
- Dbx1: (TS20, RNA in situ) PMID:20436479; (TS24, RNA in situ) PMID:20436479; 1 more
- Dcx: (TS20, RNA in situ) PMID:20436479; (TS24, RNA in situ) PMID:20436479; 1 more
- Dkk3: (TS24, RNA in situ) PMID:20436479; (TS25, RNA in situ) PMID:15527894; 2 more
- Dlk1: (TS24, RNA in situ) PMID:20436479; (TS20, RNA in situ) PMID:20436479; 1 more
- Dlx1 (distal-less homeobox 1): (TS20, RNA in situ) PMID:20436479; (TS24, RNA in situ) PMID:20436479; 1 more
- Dlx2: (TS20, RNA in situ) PMID:20436479; (TS24, RNA in situ) PMID:20436479; 1 more
- Dlx5: (TS22, RNA in situ) PMID:20436479; (TS20, RNA in situ) PMID:20436479; 1 more
- Dlx6os1: (TS22, RNA in situ) PMID:20436479; (TS20, RNA in situ) PMID:20436479; 1 more
- Dmbx1: (TS20, RNA in situ) PMID:20436479; (TS22, RNA in situ) PMID:20436479; 1 more
- Dusp4: (TS20, RNA in situ) PMID:20436479; (TS22, RNA in situ) PMID:20436479; 1 more
- Ebf3: (TS22, RNA in situ) PMID:20436479; (TS24, RNA in situ) PMID:20436479; 1 more
- Efnb1: (TS22, RNA in situ) PMID:20436479; (TS20, RNA in situ) PMID:20436479; 1 more
- Emx2: (TS20, RNA in situ) PMID:20436479; (TS22, RNA in situ) PMID:20436479; 1 more
- Epdr1: (TS20, RNA in situ) PMID:20436479; (TS24, RNA in situ) PMID:20436479; 1 more
- Epha3: (TS22, RNA in situ) PMID:20436479; (TS20, RNA in situ) PMID:20436479; 1 more
- Epha5: (TS22, RNA in situ) PMID:20436479; (TS20, RNA in situ) PMID:20436479; 1 more
- Epha8: (TS20, RNA in situ) PMID:20436479; (TS22, RNA in situ) PMID:20436479; 1 more
- Ephb2: (TS24, RNA in situ) PMID:20436479; (TS22, RNA in situ) PMID:20436479; 1 more
- Erbb2: (TS22, RNA in situ) PMID:20436479; (TS24, RNA in situ) PMID:20436479; 1 more
- F2r (coagulation factor II thrombin receptor): (TS22, RNA in situ) PMID:20436479; (TS24, RNA in situ) PMID:20436479; 1 more
- Fabp7: (TS21, RNA in situ) PMID:7956838
- Fam107a: (TS22, RNA in situ) PMID:20436479; (TS24, RNA in situ) PMID:20436479; 1 more
- Fem1b: (TS22, RNA in situ) PMID:20436479; (TS24, RNA in situ) PMID:20436479; 1 more
- Fezf2: (TS24, RNA in situ) PMID:20436479; (TS20, RNA in situ) PMID:20436479; 1 more
- Fgf15: (TS20, RNA in situ) PMID:20436479; (TS24, RNA in situ) PMID:20436479; 1 more
- Fgfr1: (TS22, RNA in situ) PMID:20436479; (TS24, RNA in situ) PMID:20436479; 1 more
- Fkbp1a: (TS23, RNA in situ) PMID:21267068
- Flrt3 (fibronectin leucine rich transmembrane protein 3): (TS23, RNA in situ) PMID:21673655
- Foxb1: (TS20, RNA in situ) PMID:20436479; (TS24, RNA in situ) PMID:20436479; 1 more
- Foxd1: (TS20, RNA in situ) PMID:7815060; (TS20, RNA in situ) PMID:20436479; 4 more
- Foxg1: (TS20, RNA in situ) PMID:20436479; (TS24, RNA in situ) PMID:20436479; 1 more
- Fst: (TS24, RNA in situ) PMID:20436479; (TS20, RNA in situ) PMID:20436479; 1 more
- Fzd3: (TS24, RNA in situ) PMID:20436479; (TS22, RNA in situ) PMID:20436479; 1 more
- G2e3: (TS20, RNA in situ) PMID:20436479; (TS22, RNA in situ) PMID:20436479; 1 more
- Gad1: (TS22, RNA in situ) PMID:20436479; (TS20, RNA in situ) PMID:20436479; 1 more
- Gad2: (TS20, RNA in situ) PMID:20436479; (TS22, RNA in situ) PMID:20436479; 1 more
- Gdf10: (TS22, RNA in situ) PMID:20436479; (TS20, RNA in situ) PMID:20436479; 1 more
- Gfra1: (TS22, RNA in situ) PMID:20436479; (TS20, RNA in situ) PMID:20436479; 1 more
- Gli3: (TS20, RNA in situ) PMID:20436479; (TS22, RNA in situ) PMID:20436479; 1 more
- Gnao1 (guanine nucleotide binding protein, alpha O): (TS22, RNA in situ) PMID:20436479; (TS24, RNA in situ) PMID:20436479; 1 more
- Gpm6b: (TS24, RNA in situ) PMID:20436479; (TS20, RNA in situ) PMID:20436479; 1 more
- Gpr50: (TS22, RNA in situ) PMID:20436479; (TS24, RNA in situ) PMID:20436479; 1 more
- Gsc: (TS20, RNA in situ) PMID:20436479; (TS22, RNA in situ) PMID:20436479; 1 more
- Gsx2: (TS22, RNA in situ) PMID:20436479; (TS24, RNA in situ) PMID:20436479; 1 more
- H2ac25: (TS24, RNA in situ) PMID:20436479; (TS22, RNA in situ) PMID:20436479; 1 more
- Hes5: (TS20, RNA in situ) PMID:20436479; (TS24, RNA in situ) PMID:20436479; 1 more
- Hmgb2: (TS24, RNA in situ) PMID:20436479; (TS20, RNA in situ) PMID:20436479; 1 more
- Id2: (TS22, RNA in situ) PMID:8989524
- Id4: (TS22, RNA in situ) PMID:20436479; (TS20, RNA in situ) PMID:20436479; 1 more
- Igdcc3: (TS22, RNA in situ) PMID:20436479; (TS24, RNA in situ) PMID:20436479; 1 more
- Igf2: (TS20, RNA in situ) PMID:20436479; (TS24, RNA in situ) PMID:20436479; 1 more
- Igf2bp1: (TS22, RNA in situ) PMID:20436479; (TS20, RNA in situ) PMID:20436479; 1 more
- Igfbp2: (TS22, RNA in situ) PMID:20436479; (TS20, RNA in situ) PMID:20436479; 1 more
- Igfbp5: (TS22, RNA in situ) PMID:20436479; (TS24, RNA in situ) PMID:20436479; 1 more
- Igsf1 (immunoglobulin superfamily, member 1): (TS20, RNA in situ) PMID:20436479; (TS24, RNA in situ) PMID:20436479; 1 more
- Il1rap: (TS24, RNA in situ) PMID:20436479; (TS20, RNA in situ) PMID:20436479; 1 more
- Insm1: (TS24, RNA in situ) PMID:20436479; (TS20, RNA in situ) PMID:20436479; 1 more
- Ints5: (TS20, RNA in situ) PMID:20436479; (TS22, RNA in situ) PMID:20436479; 1 more
- Irs4: (TS20, RNA in situ) PMID:20436479
- Irx5: (TS20, RNA in situ) PMID:20436479; (TS22, RNA in situ) PMID:20436479; 1 more
- Isl1: (TS20, RNA in situ) PMID:20436479; (TS24, RNA in situ) PMID:20436479; 1 more
- Islr2: (TS24, RNA in situ) PMID:20436479; (TS20, RNA in situ) PMID:20436479; 1 more
- Kcna2: (TS24, RNA in situ) PMID:20436479; (TS22, RNA in situ) PMID:20436479; 1 more
- Lbhd2: (TS22, RNA in situ) PMID:20436479; (TS20, RNA in situ) PMID:20436479; 1 more
- Lcor: (TS22, RNA in situ) PMID:20436479; (TS20, RNA in situ) PMID:20436479; 1 more
- Lef1: (TS24, RNA in situ) PMID:20436479; (TS20, RNA in situ) PMID:20436479; 1 more
- Lhx1: (TS20, RNA in situ) PMID:20436479; (TS22, RNA in situ) PMID:20436479; 1 more
- Lhx1os: (TS24, RNA in situ) PMID:20436479; (TS20, RNA in situ) PMID:20436479; 1 more
- Lhx2: (TS20, RNA in situ) PMID:20436479; (TS22, RNA in situ) PMID:20436479; 1 more
- Lhx5: (TS24, RNA in situ) PMID:20436479; (TS22, RNA in situ) PMID:20436479; 1 more
- Lhx6 (LIM homeobox protein 6): (TS22, RNA in situ) PMID:20436479; (TS20, RNA in situ) PMID:20436479; 1 more
- Lhx8 (LIM homeobox protein 8): (TS22, RNA in situ) PMID:20436479; (TS20, RNA in situ) PMID:20436479; 1 more
- Lhx9: (TS20, RNA in situ) PMID:20436479; (TS22, RNA in situ) PMID:20436479; 1 more
- Lmo3: (TS22, RNA in situ) PMID:20436479; (TS20, RNA in situ) PMID:20436479; 1 more
- Lsamp: (TS20, RNA in situ) PMID:20436479; (TS22, RNA in situ) PMID:20436479; 1 more
- Ltbp1: (TS24, RNA in situ) PMID:20436479; (TS22, RNA in situ) PMID:20436479; 1 more
- Ltbp3: (TS20, RNA in situ) PMID:20436479; (TS24, RNA in situ) PMID:20436479; 1 more
- Mageh1: (TS22, RNA in situ) PMID:20436479; (TS20, RNA in situ) PMID:20436479; 1 more
- Magel2: (TS24, RNA in situ) PMID:20436479; (TS20, RNA in situ) PMID:20436479; 1 more
- Mfng: (TS24, RNA in situ) PMID:20436479; (TS20, RNA in situ) PMID:20436479; 1 more
- Mir124-2hg: (TS22, RNA in situ) PMID:20436479; (TS20, RNA in situ) PMID:20436479; 1 more
- Mir9-2hg: (TS22, RNA in situ) PMID:20436479; (TS20, RNA in situ) PMID:20436479; 1 more
- Mmp17: (TS23, RNA in situ) PMID:21267068
- Msx1: (TS22, RNA in situ) PMID:20436479; (TS20, RNA in situ) PMID:20436479; 1 more
- Msx2: (TS20, RNA in situ) PMID:20436479; (TS22, RNA in situ) PMID:20436479; 1 more
- Nap1l1: (TS20, RNA in situ) PMID:20436479; (TS24, RNA in situ) PMID:20436479; 1 more
- Nap1l5: (TS24, RNA in situ) PMID:20436479; (TS20, RNA in situ) PMID:20436479; 1 more
- Ncan: (TS22, RNA in situ) PMID:20436479; (TS24, RNA in situ) PMID:20436479; 1 more
- Ncoa1: (TS20, RNA in situ) PMID:20436479; (TS24, RNA in situ) PMID:20436479; 1 more
- Nectin3 (nectin cell adhesion molecule 3): (TS24, RNA in situ) PMID:20436479; (TS22, RNA in situ) PMID:20436479; 1 more
- Nefl: (TS20, RNA in situ) PMID:20436479; (TS22, RNA in situ) PMID:20436479; 1 more
- Neo1: (TS22, immunohistochemistry) PMID:17604699
- Nes: (TS22, immunohistochemistry) PMID:17604699
- Neurog1 (neurogenin 1): (TS20, RNA in situ) PMID:20436479; (TS24, RNA in situ) PMID:20436479; 1 more
- Neurog2: (TS21, RNA in situ) PMID:19618476; (TS20, RNA in situ) PMID:11306624; 1 more
- Nexmif: (TS24, RNA in situ) PMID:20436479; (TS20, RNA in situ) PMID:20436479; 1 more
- Nhlh2: (TS22, RNA in situ) PMID:20436479; (TS20, RNA in situ) PMID:20436479; 1 more
- Nkx2-1: (TS22, RNA in situ) PMID:20436479; (TS24, RNA in situ) PMID:20436479; 1 more
- Nkx2-2: (TS24, RNA in situ) PMID:20436479; (TS20, RNA in situ) PMID:20436479; 2 more
- Nkx6-1: (TS22, RNA in situ) PMID:20436479; (TS24, RNA in situ) PMID:20436479; 1 more
- Nkx6-2: (TS22, RNA in situ) PMID:20436479; (TS20, RNA in situ) PMID:20436479; 1 more
- Nol3: (TS24, RNA in situ) PMID:20436479; (TS22, RNA in situ) PMID:20436479; 1 more
- Nos1 (nitric oxide synthase 1, neuronal): (TS24, RNA in situ) PMID:20436479; (TS22, RNA in situ) PMID:20436479; 1 more
- Nova1: (TS20, RNA in situ) PMID:20436479; (TS24, RNA in situ) PMID:20436479; 1 more
- Nr1d1: (TS24, RNA in situ) PMID:20436479; (TS22, RNA in situ) PMID:20436479; 1 more
- Nrbp2: (TS22, RNA in situ) PMID:18619852
- Nrg1: (TS20, RNA in situ) PMID:20436479; (TS22, RNA in situ) PMID:20436479; 1 more
- Nrip2: (TS22, RNA in situ) PMID:20436479; (TS20, RNA in situ) PMID:20436479; 1 more
- Ntn1: (TS22, RNA in situ) PMID:10908620
- Ntng2: (TS24, RNA in situ) PMID:20436479; (TS22, RNA in situ) PMID:20436479; 1 more
- Ntrk1: (TS24, RNA in situ) PMID:20436479; (TS20, RNA in situ) PMID:20436479; 1 more
- Ntrk3 (neurotrophic tyrosine kinase, receptor, type 3): (TS20, RNA in situ) PMID:20436479; (TS22, RNA in situ) PMID:20436479; 1 more
- Olig1: (TS21, RNA in situ) PMID:10719889; (TS22, RNA in situ) PMID:10719889
- Olig2: (TS20, immunohistochemistry) PMID:11960707; (TS21, RNA in situ) PMID:10719889; 1 more
- Olig3: (TS20, immunohistochemistry) PMID:11960707
- Oprl1: (TS20, RNA in situ) PMID:20436479; (TS22, RNA in situ) PMID:20436479; 1 more
- Otp: (TS20, RNA in situ) PMID:20436479; (TS22, RNA in situ) PMID:20436479; 1 more
- Otx2: (TS22, RNA in situ) PMID:20436479; (TS21, immunohistochemistry) PMID:8887325; 2 more
- Pak3: (TS20, RNA in situ) PMID:20436479; (TS24, RNA in situ) PMID:20436479; 1 more
- Parm1: (TS24, RNA in situ) PMID:20436479; (TS22, RNA in situ) PMID:20436479; 1 more
- Pbx1: (TS20, RNA in situ) PMID:20436479; (TS22, RNA in situ) PMID:20436479; 1 more
- Pcnt: (TS22, RNA in situ) PMID:12466854
- Per1: (TS20, RNA in situ) PMID:20436479; (TS22, RNA in situ) PMID:20436479; 1 more
- Pfkl: (TS22, RNA in situ) PMID:12466854
- Pitx2: (TS20, RNA in situ) PMID:20436479; (TS24, RNA in situ) PMID:20436479; 1 more
- Plagl1 (pleiomorphic adenoma gene-like 1): (TS22, RNA in situ) PMID:20436479; (TS24, RNA in situ) PMID:20436479; 1 more
- Plxna3: (TS22, RNA in situ) PMID:20436479; (TS24, RNA in situ) PMID:20436479; 1 more
- Pomc: (TS20, RNA in situ) PMID:20436479; (TS22, RNA in situ) PMID:20436479; 1 more
- Pou2f2: (TS22, RNA in situ) PMID:20436479; (TS20, RNA in situ) PMID:20436479; 1 more
- Prox1: (TS24, RNA in situ) PMID:20436479; (TS20, RNA in situ) PMID:20436479; 1 more
- Ptpru: (TS20, RNA in situ) PMID:20436479; (TS22, RNA in situ) PMID:20436479; 1 more
- Pvalb: (TS20, immunohistochemistry) PMID:26183901
- Rasgrf1: (TS24, RNA in situ) PMID:20436479; (TS20, RNA in situ) PMID:20436479; 1 more
- Rax: (TS22, RNA in situ) PMID:20436479; (TS20, RNA in situ) PMID:20436479; 1 more
- Rbpms2: (TS22, RNA in situ) PMID:20436479; (TS24, RNA in situ) PMID:20436479; 1 more
- Rdh11: (TS20, RNA in situ) PMID:20436479; (TS22, RNA in situ) PMID:20436479; 1 more
- Rmst (rhabdomyosarcoma 2 associated transcript (non-coding RNA)): (TS24, RNA in situ) PMID:20436479; (TS20, RNA in situ) PMID:20436479; 1 more
- Rnf152: (TS22, RNA in situ) PMID:20436479; (TS24, RNA in situ) PMID:20436479; 1 more
- Robo1: (TS20, RNA in situ) PMID:20436479; (TS22, RNA in situ) PMID:20436479; 1 more
- Robo3: (TS24, RNA in situ) PMID:20436479; (TS20, RNA in situ) PMID:20436479; 1 more
- Rora: (TS20, RNA in situ) PMID:20436479; (TS22, RNA in situ) PMID:20436479; 1 more
- Rorb: (TS22, RNA in situ) PMID:20436479; (TS24, RNA in situ) PMID:20436479; 1 more
- Rufy3: (TS22, RNA in situ) PMID:20436479; (TS24, RNA in situ) PMID:20436479; 1 more
- Scrt2: (TS20, RNA in situ) PMID:16773660
- Sema4f (sema domain, immunoglobulin domain (Ig), TM domain, and short cytoplasmic domain): (TS22, RNA in situ) PMID:20436479; (TS24, RNA in situ) PMID:20436479; 1 more
- Sema5a: (TS22, RNA in situ) PMID:20436479; (TS24, RNA in situ) PMID:20436479; 1 more
- Sema6a: (TS22, RNA in situ) PMID:20436479; (TS20, RNA in situ) PMID:20436479; 1 more
- Sema6d: (TS24, RNA in situ) PMID:20436479; (TS22, RNA in situ) PMID:20436479; 1 more
- Serpinb1b (serine (or cysteine) peptidase inhibitor, clade B, member 1b): (TS23, RNA in situ) PMID:21267068
- Sez6: (TS24, RNA in situ) PMID:20436479; (TS22, RNA in situ) PMID:20436479; 1 more
- Sfrp2: (TS24, RNA in situ) PMID:20436479; (TS20, RNA in situ) PMID:20436479; 1 more
- Shcbp1: (TS22, RNA in situ) PMID:20436479; (TS24, RNA in situ) PMID:20436479; 1 more
- Sim1: (TS20, RNA in situ) PMID:20436479; (TS22, RNA in situ) PMID:20436479; 1 more
- Sipa1l1: (TS20, RNA in situ) PMID:20436479; (TS22, RNA in situ) PMID:20436479; 1 more
- Slc17a6: (TS24, RNA in situ) PMID:20436479; (TS20, RNA in situ) PMID:20436479; 1 more
- Slit2: (TS20, RNA in situ) PMID:20436479; (TS22, RNA in situ) PMID:20436479; 1 more
- Snhg11: (TS24, RNA in situ) PMID:20436479; (TS22, RNA in situ) PMID:20436479; 1 more
- Sox11: (TS22, RNA in situ) PMID:20436479; (TS24, RNA in situ) PMID:20436479; 1 more
- Sox14: (TS20, RNA in situ) PMID:20436479; (TS22, RNA in situ) PMID:20436479; 1 more
- Sox4: (TS22, RNA in situ) PMID:20436479; (TS20, RNA in situ) PMID:20436479; 1 more
- Spata13: (TS22, RNA in situ) PMID:20436479; (TS24, RNA in situ) PMID:20436479; 1 more
- Spc25: (TS20, RNA in situ) PMID:20436479; (TS22, RNA in situ) PMID:20436479; 1 more
- Spry2: (TS22, RNA in situ) PMID:20436479; (TS20, RNA in situ) PMID:20436479; 1 more
- Srf: (TS20, RNA in situ) PMID:20436479; (TS22, RNA in situ) PMID:20436479; 1 more
- Ssbp2: (TS24, RNA in situ) PMID:20436479; (TS20, RNA in situ) PMID:20436479; 1 more
- Tbx19: (TS24, RNA in situ) PMID:20436479; (TS20, RNA in situ) PMID:20436479; 1 more
- Tbx2: (TS22, RNA in situ) PMID:20436479; (TS20, RNA in situ) PMID:20436479; 1 more
- Tcf19: (TS24, RNA in situ) PMID:20436479; (TS22, RNA in situ) PMID:20436479; 1 more
- Tenm2: (TS24, RNA in situ) PMID:20436479; (TS22, RNA in situ) PMID:20436479; 1 more
- Tgfbr1: (TS24, RNA in situ) PMID:20436479; (TS20, RNA in situ) PMID:20436479; 1 more
- Thbs1: (TS24, RNA in situ) PMID:20436479; (TS22, RNA in situ) PMID:20436479; 1 more
- Thrsp: (TS22, RNA in situ) PMID:20436479; (TS24, RNA in situ) PMID:20436479; 1 more
- Thsd4: (TS24, RNA in situ) PMID:20436479; (TS20, RNA in situ) PMID:20436479; 1 more
- Tmcc3: (TS24, RNA in situ) PMID:20436479; (TS22, RNA in situ) PMID:20436479; 1 more
- Tmem151a: (TS22, RNA in situ) PMID:20436479; (TS20, RNA in situ) PMID:20436479; 1 more
- Tnfrsf19: (TS21, RNA in situ) PMID:12763585
- Trip6: (TS22, RNA in situ) PMID:20436479; (TS20, RNA in situ) PMID:20436479; 1 more
- Trp53inp1: (TS22, RNA in situ) PMID:20436479; (TS20, RNA in situ) PMID:20436479; 1 more
- Tsc22d1: (TS24, RNA in situ) PMID:20436479; (TS22, RNA in situ) PMID:20436479; 1 more
- Tsr3: (TS22, RNA in situ) PMID:20436479; (TS24, RNA in situ) PMID:20436479; 1 more
- Ube2i: (TS20, RNA in situ) PMID:11025202
- Vax1: (TS24, RNA in situ) PMID:20436479; (TS20, RNA in situ) PMID:20436479; 1 more
- Vim: (TS22, RNA in situ) PMID:20436479; (TS24, RNA in situ) PMID:20436479; 1 more
- Wif1: (TS24, RNA in situ) PMID:20436479; (TS22, RNA in situ) PMID:20436479; 1 more
- Wnt3a: (TS24, RNA in situ) PMID:20436479; (TS20, RNA in situ) PMID:20436479; 1 more
- Wnt7a: (TS20, RNA in situ) PMID:20436479; (TS22, RNA in situ) PMID:20436479; 1 more
- Wnt7b: (TS22, RNA in situ) PMID:20436479; (TS24, RNA in situ) PMID:20436479; 1 more
- Wnt9a: (TS22, RNA in situ) PMID:20436479; (TS20, RNA in situ) PMID:20436479; 1 more
- Ypel2: (TS20, RNA in situ) PMID:20436479; (TS22, RNA in situ) PMID:20436479; 1 more
- Ypel4 (yippee like 4): (TS24, RNA in situ) PMID:20436479; (TS22, RNA in situ) PMID:20436479; 1 more
- Zbtb18 (zinc finger and BTB domain containing 18): (TS20, RNA in situ) PMID:17447250
- Zfp24: (TS20, RNA in situ) PMID:18096443
- Zfp445: (TS20, RNA in situ) PMID:20436479; (TS24, RNA in situ) PMID:20436479; 1 more
- Zfp462: (TS24, RNA in situ) PMID:20436479; (TS20, RNA in situ) PMID:20436479; 1 more
- Zfta: (TS20, RNA in situ) PMID:20436479; (TS24, RNA in situ) PMID:20436479; 1 more
- Zic1: (TS23, RNA in situ) PMID:21267068
- Zic2: (TS24, RNA in situ) PMID:20436479; (TS20, RNA in situ) PMID:20436479; 1 more
- Zic3 (zinc finger protein of the cerebellum 3): (TS22, RNA in situ) PMID:20436479; (TS20, RNA in situ) PMID:20436479; 1 more
- Zswim6: (TS20, RNA in situ) PMID:20436479; (TS24, RNA in situ) PMID:20436479; 1 more
